# Blonde hair 1747 1

Organism: Homo sapiens
Source: Enrichr library UK Biobank GWAS v1
Set type: genes mapped to variants associated with a trait
Resource: https://www.ukbiobank.ac.uk/tag/gwas/

Genes (211):
CPEB1, ITPR2, TPCN2, CAMTA1, FGF5, RAD51B, FZD1, GAB2, GOLGA8M, RYBP, DLX4, SOX6, GRM5, UQCC1, CSTPP1, TYRP1, MROH8, APBA2, ARHGEF28, RSPO2, PPM1A, CDKAL1, TBC1D30, RNASEH2C, LIN7C,
NFIA, MAP1LC3B2, TRIM49, CCND2, LNX1, FOSL2, BMP4, CLIC5, AKAP1, KRT75, CITED2, MYADML2, CDC42BPA, EXT1, ZNF750, HLA-B, CIROZ, SYNE2, INHBA, CD82, SGK1, KIAA0930, WIPF2, SCAND1, SYTL3,
FZD7, INO80D, WDPCP, PPP6R3, SP2, SLC12A9, RASSF9, MYRF, ATP1B3, SDF4, TMEM163, FREM2, ACSF3, CATSPERB, ZFP36L1, EN1, MTCL2, TWIST2, CCER1, DOCK8-AS1, SNX16, ALDH3B2, DCN, POU4F1, BNC2,
NR3C2, HADH, PLXNB2, LMNTD1, BCAS1, ARHGAP24, HERC2, KRT33A, MGAT4C, MITF, LGR4, RASSF6, TYR, EPHA4, SLC24A4, SLC6A15, MAP3K1, ERRFI1, ZKSCAN1, SP6, AHNAK, MTX2, ZDHHC18, RUNX1, RIC1,
JAZF1, RGS3, CHL1, SLAIN1, SEMA4B, SLC45A2, TMEM38B, CCND1, RAB5IF, MSX2, OCA2, FOXE1, SPEN, TMTC3, AREG, GABRG3, KITLG, SLC38A2, NKD1, ZMIZ1, POC1B, MBNL1, THNSL2, EFCAB13, PADI3,
SASH1, ASIP, IRF4, ATXN7L1, MYO1B, TMTC2, ZSCAN21, IFT172, HOXC13, SYNGR1, TGDS, KCNH1, DNAJB12, BCAT1, SKAP1, DCT, RPL34, SNAI3, ZC3H11D, USP35, MED13L, TET2, ARL15, BNC1, TCF25,
NCOA6, ZC3HC1, MKLN1, MRPL39, EPG5, CHORDC1, DUSP6, TACC1, CNBD2, SLC49A4, CDK14, MCC, PAX3, DNAI3, ZNF831, DSTYK, BPIFA2, TFAP2C, RPL6, ITGB3, ROCK2, CCDC91, SOX5, SIK1, HGS,
NOTUM, COMMD7, ATXN10, KRT23, IL17C, LHX2, MLANA, ATXN2, IL16, FRAS1, HPS5, ADGRV1, ANKRD11, EMSY, PXMP4, ATP2B1, EMC2, FANCA, LINC02898, GRB2, EXOSC5, PEBP4, CFAP299, MARK3, PPFIBP2,
PLEKHG4B, DDIT4, ZBTB38, LRRIQ1, CA6, CAD, CTU2, AKAP12, SRC, SIPA1, CREB5
